Organism: Homo sapiens
Source: Probes & Drugs

Targets (6):
- RARA (retinoic acid receptor alpha): agonist
- RARB (retinoic acid receptor beta): agonist
- RARG (retinoic acid receptor gamma): agonist
- RXRA (retinoid X receptor alpha): agonist
- RXRB (retinoid X receptor beta): agonist
- RXRG (retinoid X receptor gamma): agonist

Compound: ETRETINATE
